Organism: Caenorhabditis elegans
Source: WormBase phenotype annotations

Genes whose perturbation gives this phenotype (1):
- mtm-3 (Phosphatidylinositol-3,5-bisphosphate 3-phosphatase MTMR3): (RNAi) WBPaper00041695

Further genes annotated to more specific terms (99):
rha-2, pfn-2, pat-6, madd-2, tin-10, wrn-1, polg-1, srlf-4, K02F3.2, cox-4, argn-1, rnr-1, ril-1, uaf-1, acy-3, coq-1, R13H8.4, fzo-1, glp-1, coq-2, K11D9.5, R13H8.5, sca-1, pmk-1, tomm-40,
tag-307, moma-1, apr-1, R13H8.6, T14B4.19, nuo-6, immt-1, rsr-2, uaf-2, idh-1, iff-1, cox-5A, D1054.8, coq-5, maoc-1, let-2, clk-1, fbxl-3, phb-1, ima-3, ulp-4, phb-2, mut-7, sin-3, age-1,
pgs-1, rict-1, ife-2, mecr-1, F40F8.11, pink-1, rol-6, drr-1, F35D2.3, unc-112, stim-1, drp-1, mev-1, nxt-1, hel-1, hmg-5, R13H8.3, linc-63, sinh-1, gas-1, utp-20, fahd-1, T05G5.17, C15H11.11, daf-2,
aly-2, fndc-1, sgk-1, nxf-1, unc-105, sek-1, ucp-4, coq-3, tin-9.1, coq-8, atp-3, npp-19, unc-52, daf-16, atl-1, coq-6, coq-4, aass-1, C30F12.2, sdha-1, sdhb-1, nnt-1, isp-1, rnr-2

Phenotype: organelle metabolism variant
Variations in the chemical reactions and pathways of an organelle compared to control.
Identifier: WBPhenotype:0001283
Parent terms: is a cell homeostasis metabolism variant
Child terms with annotated genes: mitochondrial metabolism variant (85); endoplasmic reticulum metabolism variant (3); nucleocytoplasmic transport defective (11)
